# zeta DNA polymerase complex

Organism: Homo sapiens
Source: Gene Ontology annotations
Aspect: cellular component
Evidence codes: IBA biological aspect of ancestor; IDA direct assay; IEA electronic annotation; IPI physical interaction

A heterodimeric DNA polymerase complex that catalyzes error-prone DNA synthesis in contexts such as translesion synthesis and double-stranded break repair. First characterized in Saccharomyces, in which the subunits are Rev3p and Rev7p; a third protein, Rev1p, is often associated with the polymerase dimer.

Genes annotated directly (4):
- MAD2L2 (mitotic arrest deficient 2 like 2): part of, IDA PMID:20164194; IPI PMID:24449906; IBA
- POLD2 (DNA polymerase delta 2, accessory subunit): part of, IDA PMID:22465957; IPI PMID:24449906
- REV3L (REV3 like, DNA directed polymerase zeta catalytic subunit): part of, IDA PMID:20164194; IDA PMID:22465957; IPI PMID:24449906; IEA; 1 more
- POLD3 (DNA polymerase delta 3, accessory subunit): part of, IDA PMID:22465957; IPI PMID:24449906

Identifier: GO:0016035
Parent terms: is a DNA polymerase complex
